Set: TSR1
Species: Homo sapiens
Database: Enrichr library BioPlex 2017
Set type: proteins that physically interact with the named protein or belong to its complex
Resource: http://bioplex.hms.harvard.edu/

Genes (10):
RRP12, KPNB1, BYSL, KBTBD7, PARN, NUP153, RPS14, LTV1, ZBTB48, RPS2
